# serpin family protein binding (GO:0097655)

Organism: Mus musculus
Source: miEAA, GO Annotations indirect mature

microRNAs (4):
mmu-miR-26a-5p, mmu-miR-362-3p, mmu-miR-329-3p, mmu-miR-466i-3p
